GOMF_NEUROPEPTIDE_ACTIVITY
Mus musculus, MSigDB 2026.2.Mm, GO molecular function

neuropeptide activity

Exact source: GO:0160041

Members (33):
- a (nonagouti)
- Adcyap1 (adenylate cyclase activating polypeptide 1)
- Agrp (agouti related neuropeptide)
- Avp (arginine vasopressin)
- Cartpt (CART prepropeptide)
- Cck (cholecystokinin)
- Cort (cortistatin)
- Ecrg4 (ECRG4 augurin precursor)
- Gal (galanin and GMAP prepropeptide)
- Ghrh (growth hormone releasing hormone)
- Grp (gastrin releasing peptide)
- Hcrt (hypocretin)
- Nmb (neuromedin B)
- Nmu (neuromedin U)
- Npff (neuropeptide FF-amide peptide precursor)
- Nppa (natriuretic peptide type A)
- Nppc (natriuretic peptide type C)
- Nps (neuropeptide S)
- Npvf (neuropeptide VF precursor)
- Npy (neuropeptide Y)
- Nts (neurotensin)
- Oxt (oxytocin)
- Pdyn (prodynorphin)
- Ppy (pancreatic polypeptide)
- Prlh (prolactin releasing hormone)
- Pyy (peptide YY)
- Qrfp (pyroglutamylated RFamide peptide)
- Spx (spexin hormone)
- Tac1 (tachykinin 1)
- Ucn2 (urocortin 2)
- Ucn3 (urocortin 3)
- Vgf (VGF nerve growth factor inducible)
- Vip (vasoactive intestinal polypeptide)
